Organism: Mus musculus
Source: Alliance of Genome Resources disease annotations
Evidence codes: IEA electronic annotation; TAS traceable author statement

Associated genes (1):
- Jup (junction plakoglobin): implicated, TAS (Tg(Myh6-Jup*)1Ajm) PMID:22021931; TAS (Jup<tm1.1Glr>) PMID:21245375; TAS (Jup<tm1.1Shou>) PMID:21880664; 1 more | implicated via orthology, IEA based on JUP (Hsa)

Disease: arrhythmogenic right ventricular dysplasia 12
An arrhythmogenic right ventricular dysplasia that has material basis in heterozygous mutation in the gene encoding junction plakoglobin (JUP) on chromosome 17q21.
Identifier: DOID:0110083
Synonyms: arrhythmogenic right ventricular cardiomyopathy 12; ARVC12; ARVD12; familial arrhythmogenic right ventricular dysplasia 12
Parent terms: is a arrhythmogenic right ventricular cardiomyopathy; is a autosomal dominant disease
